Organism: Homo sapiens
Source: ChEA3, Enrichr query co-occurrence library
Content: the 300 genes that most often appear with the factor in gene lists submitted for enrichment analysis

Co-occurring genes (298):
GABRB3, NRXN1, SCN2A, GRIA2, CACNA1A, GRIN2B, CACNA2D3, ANK2, SYT1, BCL11A, KCNQ2, RBFOX1, DSCAM, FOXP1, OPCML, JPH3, ATP2B4, TRIO, MPP2, NRXN3, PTPRN2, CHD6, CAMTA1, SLC6A1, DPP6,
PRKCB, ARID1B, SNAP25, DLGAP2, CNTNAP2, ANKS1B, KCNMA1, CELF4, NBEA, GRIA1, TBR1, CSMD1, RIMS1, DCLK1, PCLO, BRSK2, LHFPL3, GRIN2A, CADPS, KALRN, PTPRD, SHANK2, NUAK1, CAMK2B, CACNA1E,
MAPT, ATP1B1, PCSK2, MYH10, ROBO2, DNMT3A, CTNNA2, TBL1XR1, PRKCE, KIF5C, GPM6A, STXBP1, SYT4, PTEN, DLGAP1, CTNND2, RTN1, CCSER1, NFIB, SLC8A1, TCF7L2, GAP43, RIMBP2, LPAR1, RYR2,
ERC2, SYNE1, ANKRD11, TNRC6B, BCL11B, CACNA1C, NCKAP1, PLCB1, DCC, GRIK5, KMT2C, ASH1L, NTM, ARPP21, TENM4, ANK3, ELAVL4, CACNA1D, NFIA, CPLX2, MED13L, METAP2, ADGRB3, RUNX1T1, ABR,
NEGR1, GNAO1, ST8SIA3, HHAT, GABBR2, RBFOX3, SCN3A, NAV2, KIRREL3, SLC12A5, COBL, WDFY3, NTRK2, CELF2, ELAVL2, TENM2, PHACTR1, PRKCA, NRCAM, PTPRT, LRP1B, PLXNA4, RNASE12, RGS7, EPHA4,
PBX1, STMN2, PXDN, SLC1A2, UNC80, MEF2C, CREBBP, PLXNA2, OLFM1, RELN, DPP10, SORBS2, RAPGEF4, DGKB, DCX, CNTN1, SPARCL1, GAD1, NCOA3, SRGAP3, NOL4, ADCY1, NEFM, GRM5, MAP1B,
SCN1A, CADM1, HECW1, GABRB1, GAD2, SLC24A2, DPYSL2, ERBIN, PDE10A, NELL2, INA, GPR158, STXBP5L, NLGN1, CADPS2, DDX11, CHD2, SV2B, CDH13, SNAP91, FGF12, MBD5, CUL3, CACNA2D1, LSAMP,
CACNA1B, GPRIN1, NMNAT2, SERPINB8, CDH4, SH3GL2, CDK5R1, RORA, GABRG2, ROBO1, NCAM1, CADM2, CDH8, BSN, ITPR1, TRIM9, NFASC, KCNQ3, ATRNL1, ESRRG, SOX5, AKAP6, AUTS2, FAT3, DYRK1A,
SEZ6L, CAMK4, RPH3A, FOXP2, ZBTB18, PLPPR3, EPHA5, CRMP1, PSD3, KMT2E, TNR, SDK1, PPP2R2C, GRM7, CNTN5, PCDH9, ASIC2, ANK1, ELMO1, NR3C2, RAB3C, PPFIA2, NAV3, PPP2R2B, AFF3,
RALYL, DAB1, ADARB2, EP300, SRRM2, UNC13A, AGAP2, KCNB1, SCN3B, ARHGAP5, SCG2, DIP2A, SMARCA4, RIMS2, ENC1, HOOK1, SGIP1, GRIA4, SMARCA2, CHGB, NTRK3, UNC5D, GAS7, ASTN1, SYN2,
CSMD3, FBXO11, LGALS12, PDE4D, TRPM3, SLIT1, TMEM132B, GRIK3, CHD3, ATP8A2, ZBTB20, TENM1, SLC17A6, PPM1E, KIF26B, MAPK10, PCDHA@, SPOCK1, KCNH1, KCNAB1, SETD5, CAMK2A, KIF5A, GSE1, KDM5B,
CSRNP3, NCALD, ATP1A1, KMT5B, CNKSR2, RFX7, DIP2C, SRCAP, PPP3CA, SGCG, CLSTN2, FGF14, HIVEP2, KDM6B, GRIA3, RAP1GAP2, PHF2, NEDD4L, NCKAP5, KIF1A, ATXN1, PTPRM, SORCS3

Transcription factor: MYT1L (myelin transcription factor 1 like)
